Organism: Homo sapiens
Source: DSigDB
Evidence: ChEMBL activity

Targets (2):
- MTOR (mechanistic target of rapamycin kinase): Potency 1849.3 nM
- STAT3 (signal transducer and activator of transcription 3)

Compound: Stattic
